Disease: mitochondrial complex IV deficiency nuclear type 21
Species: Homo sapiens
Database: Alliance of Genome Resources disease annotations
Description: A COX deficiency, benign infantile mitochondrial myopathy that has material basis in homozygous mutation in the NDUFA4 gene on chromosome 7p21.3.
Identifier: DOID:0070506
Synonyms: MC4DN21; NDUFA4-RELATED CONDITION
Parent terms: is a autosomal recessive disease; is a COX deficiency, benign infantile mitochondrial myopathy
Evidence codes: IAGP association of genotype and phenotype

Associated genes (1):
- COXFA4 (cytochrome c oxidase associated subunit FA4): implicated, IAGP
